ZNF585B (zinc finger protein 585B)
Homo sapiens, ChEA3 tissue library, colon

Content: genes co-expressed with the factor in samples of this tissue

Co-expressed genes (300):
MROH7, AC073065.3, ZNF556, RP11-153I24.5, GRAMD4P3, RP11-536C10.3, TARM1, BTBD19, LRRC57, RP11-814E24.1, KCNJ6, RP11-208P4.1, PACRGL, BORCS8, ZNF347, ZNF665, IGHVII-30-43, ZNF66, REXO1L1P, AL136097.1, GABPB2, GEMIN6, PGM5P2, BOLL, ZNF70,
CDHR4, DNAJC5B, ASTN2, C15orf40, RP11-566K19.12, CA5A, LDHBP1, RP11-124D2.7, ZBTB25, ZNF567, ZNF90, RP4-701O16.5, XPNPEP3, TAF8, ZNF793, AC079753.4, ZNF506, ZBTB8A, PCDH11Y, SFI1, TBC1D8B, CTD-2521M24.4, RP11-331G2.6, E2F3P2, RIMS2,
RP11-570L14.1, C5AR2, USP17L11, YIPF4, MYT1L, ADAMTSL3, FUT8, KPNA5, BLOC1S6, METTL21A, BBS5, ZNF490, RPS6KA5, ZNF850, ZNF283, RP11-804M7.1, DIRAS2, HLA-V, TRIM72, SEPTIN7P2, CFAP54, MAB21L3, ZSCAN22, KIAA1328, AC005176.2,
HELB, MAP1LC3C, AGO3, WDR31, CNKSR3, AL354828.1, ZNF554, TMEM45A, HEMK1, CRX, MYLK3, ZNF426, IRGQ, RP11-47I22.4, RP11-307A17.2, RP11-536C10.21, IGHVII-44-3, SFT2D2, CFAP97D1, AC111200.2, FSIP2, PNPT1, TMEM192, ZNF383, PCDHGA6,
ZNF766, TMEM212, GATD1, CTC-539A10.7, SLC35E3, MTFMT, NEDD4, TMEM182, ZBTB8B, SLC60A2, AC110926.4, PCSK5, ZNF26, AC004813.1, EBPL, GTF2IRD2, TRIM16L, STAC2, ELOCP33, MTND2P12, KRT26, LRCH3, HNRNPA1P40, TBXA2R, CCDC90B,
MGC2752, ATXN3, RP11-192H23.4, FAM221A, SAG, ZNF726, ZNF8, USP33, AC008565.1, XKR4, WDPCP, RNF115, AC019109.1, INGX, IAPP, TSPAN10, NKAP, CTRC, AP1M1, ODF2L, RP11-10O17.1, ANKLE2, DNAAF1, ZNF264, DUX4L21,
ELMOD1, HHLA1, ARL10, SHISA9, RILPL2, FLG2, ARIH2OS, ZDHHC24, AS3MT, AC109486.1, SPACA9, SLC27A5, ZNF791, LRMDA, HAP1, GOLGA6L22, SCAI, LTBR, FBXO43, FBXL18, HMGB1P39, SPMIP5, RP11-270M14.1, CYP3A43, ZNF677,
PRSS27, SVOP, SLC26A8, FEM1A, SOD2, MAPKAPK5, ASB3, KLK2, ZNF713, AF111168.1, CCL5, PEAK1, CEACAM22P, MORC4, MPV17L, MTO1, SKINT1L, RPS6P20, RP11-586D19.1, TRIM73, ZNF527, TPRX1, LCA5L, SBF2, TRIM41,
LAMB4, C12orf76, FTO, SLC36A2, ZNF431, RASGRP3, ATP9B, ZNF382, KCNK6, ABCA13, P2RX5-TAX1BP3, ZNF724, METTL2B, CCR4, CCNB3P1, GFOD2, HOGA1, CTC-281F24.3, CCDC125, ZNF101, PLCXD3, PEX26, AC017081.1, AC017081.3, TSGA13,
NME7, PSMD9, PGBD4, ZNF765, LAIR1, MLANA, LYRM4, CCDC150, SH2D3A, CFAP74, RNF222, MIR9-1HG, RP11-15G8.1, PIPSL, DHODH, HERC2P9, ATCAY, NPFFR1, ARHGAP42P4, HOOK3, WTIP, GTF2H2, MSH5, HYPK, RP1-296G17.3,
CCDC122, ZNF7, KCNE4, RPP14, ADRA1A, PABIR3, CCDC158, MTCO1P25, FAM228B, LRIG2, TMEM145, USP8, PCYT1B, SPACA6, DNAJC10, HTN3, RIPPLY3, RP11-624J6.2, FAM153CP, TRUB2, ZCCHC8, PPIAL4G, CFAP53P1, KCNG4, CYSLTR1,
ZNF583, ORAI2, ZNF891, KLF2P4, SYNPO2L, QTMAN, ZNF605, ST3GAL2, XXBAC-BCX105G6.12, RP11-77H9.1, ZNF843, FLRT2, TBC1D32, PRR21, DAND5, ATP6V0A2, SCAND2P, GPR82, AC012454.4, SYT5, MIPOL1, LRTOMT, CHST12, HERC4, TRIM64
